cell migration involved in coronary vasculogenesis (GO:0060980)
Homo sapiens, miEAA, GO Annotations indirect mature

microRNAs (1):
- hsa-miR-335-5p
